Gene list: LINC01357
Species: Homo sapiens
Database: Enrichr library lncHUB lncRNA Co-Expression
Set type: genes whose expression correlates most with the named gene across public RNA-seq samples
Resource: https://amp.pharm.mssm.edu/lnchub/

Genes (100):
- BOLA2B (bolA family member 2B)
- BOP1 (BOP1 ribosomal biogenesis factor)
- TRAIP (TRAF interacting protein)
- NOP56 (NOP56 ribonucleoprotein)
- POLR1C (RNA polymerase I and III subunit C)
- CDC25A (cell division cycle 25A)
- NOP16 (NOP16 nucleolar protein)
- NELFE (negative elongation factor complex member E)
- SNRPD1 (small nuclear ribonucleoprotein D1 polypeptide)
- RPL35 (ribosomal protein L35)
- AURKB (aurora kinase B)
- DTYMK (deoxythymidylate kinase)
- RPS15 (ribosomal protein S15)
- REXO4 (RNA exonuclease 4)
- ADISSP (adipose secreted signaling protein)
- MRPL4 (mitochondrial ribosomal protein L4)
- ATAD3B (ATPase family AAA domain containing 3B)
- WDR4 (WDR4 tRNA N7-guanosine methyltransferase non-catalytic subunit)
- EMC8 (ER membrane protein complex subunit 8)
- PRELID1 (PRELI domain containing 1)
- TOMM40 (translocase of outer mitochondrial membrane 40)
- PDSS1 (decaprenyl diphosphate synthase subunit 1)
- TOP1MT (DNA topoisomerase I mitochondrial)
- RPL8 (ribosomal protein L8)
- LYAR (Ly1 antibody reactive)
- UBE2C (ubiquitin conjugating enzyme E2 C)
- NSUN5 (NOP2/Sun RNA methyltransferase 5)
- PDCD2L (programmed cell death 2 like)
- PPAN-P2RY11 (PPAN-P2RY11 readthrough)
- ATAD3A (ATPase family AAA domain containing 3A)
- PPAN (peter pan homolog)
- NOP2 (NOP2 nucleolar protein)
- SNRPC (small nuclear ribonucleoprotein polypeptide C)
- CTU2 (cytosolic thiouridylase subunit 2)
- RRP9 (ribosomal RNA processing 9, U3 small nucleolar RNA binding protein)
- FARSB (phenylalanyl-tRNA synthetase subunit beta)
- TMEM160 (transmembrane protein 160)
- NAA10 (N-alpha-acetyltransferase 10, NatA catalytic subunit)
- SRM (spermidine synthase)
- RRP1 (ribosomal RNA processing 1)
- LSM7 (LSM7 homolog, U6 small nuclear RNA and mRNA degradation associated)
- MFSD2B (MFSD2 lysolipid transporter B, sphingolipid)
- SLX9 (SLX9 ribosome biogenesis factor)
- NUTF2 (nuclear transport factor 2)
- NOC4L (nucleolar complex associated 4 homolog)
- LSM2 (LSM2 homolog, U6 small nuclear RNA and mRNA degradation associated)
- SKA3 (spindle and kinetochore associated complex subunit 3)
- HPDL (4-hydroxyphenylpyruvate dioxygenase like)
- CDCA3 (cell division cycle associated 3)
- MRPL12 (mitochondrial ribosomal protein L12)
- HMGA1 (high mobility group AT-hook 1)
- TIMM50 (translocase of inner mitochondrial membrane 50)
- MRPL37 (mitochondrial ribosomal protein L37)
- CENPA (centromere protein A)
- RPUSD2 (RNA pseudouridine synthase domain containing 2)
- TRIM39-RPP21 (TRIM39-RPP21 readthrough)
- SLIRP (SRA stem-loop interacting RNA binding protein)
- TEAD4 (TEA domain transcription factor 4)
- RPUSD3 (RNA pseudouridine synthase D3)
- C1QBP (complement C1q binding protein)
- BOLA2-SMG1P6 (BOLA2-SMG1P6 readthrough)
- EXOSC4 (exosome component 4)
- NIFK (nucleolar protein interacting with the FHA domain of MKI67)
- SSBP1 (single stranded DNA binding protein 1)
- RP9 (RP9 pre-mRNA splicing factor)
- NPM3 (nucleophosmin/nucleoplasmin 3)
- POLR1H (RNA polymerase I subunit H)
- MRPL11 (mitochondrial ribosomal protein L11)
- WDR46 (WD repeat domain 46)
- CKS2 (CDC28 protein kinase regulatory subunit 2)
- MRTO4 (MRT4 homolog, ribosome maturation factor)
- ENTR1 (endosome associated trafficking regulator 1)
- RPL18A (ribosomal protein L18a)
- ADRM1 (ADRM1 26S proteasome ubiquitin receptor)
- UBE2S (ubiquitin conjugating enzyme E2 S)
- MAD2L2 (mitotic arrest deficient 2 like 2)
- PUS1 (pseudouridine synthase 1)
- BOLA2 (bolA family member 2)
- PSMG1 (proteasome assembly chaperone 1)
- SNRPB (small nuclear ribonucleoprotein polypeptides B and B1)
- DPH2 (diphthamide biosynthesis 2)
- RANBP1 (RAN binding protein 1)
- CDC20 (cell division cycle 20)
- DHX37 (DEAH-box helicase 37)
- PA2G4 (proliferation-associated 2G4)
- NLE1 (notchless homolog 1)
- EIF2S2 (eukaryotic translation initiation factor 2 subunit beta)
- PPIH (peptidylprolyl isomerase H)
- PINX1 (PIN2 (TERF1) interacting telomerase inhibitor 1)
- RPP21 (ribonuclease P subunit p21)
- GAR1 (GAR1 ribonucleoprotein)
- UTP14A (UTP14A small subunit processome component)
- IMP4 (IMP U3 small nucleolar ribonucleoprotein 4)
- RPUSD1 (RNA pseudouridine synthase domain containing 1)
- EXOSC5 (exosome component 5)
- KTI12 (KTI12 chromatin associated homolog)
- FASTKD4 (FASTK mitochondrial RNA regulator 4)
- MIIP (migration and invasion inhibitory protein)
- TFAP4 (transcription factor AP-4)
- POP7 (POP7 ribonuclease P/MRP subunit)
